Organism: Homo sapiens
Source: ChEA3 tissue library, all tissues
Content: genes co-expressed with the factor in samples of this tissue

Co-expressed genes (300):
NANOG ZNF99 FAM221A TCF23 HCAR1 RP5-1000K24.2 CENPK ZNF726 EIF4E RP11-566K19.12 ZBTB8B NPFFR1 ZNF713 SNRPCP20 ZNF850 MCF2L2 USHBP1 OLA1P3 MRPL42 RP11-15G8.1 ZNF793 ZNF626 PDE6A AP4S1 C17orf75
MORN3 RP11-307A17.2 CA5A XPNPEP3 ZNF556 ZNF431 TRIM73 CRIPTO3 AC012454.4 L2HGDH ZNF814 P2RX5-TAX1BP3 AL354828.2 ZNF486 ZNF100 OR7D2 PKD1L2 RPS3AP23 ZNF8 AP006285.1 AP006285.2 HELLS ADGRD2 ZNF273 AC156455.2
PCDHA9 C4orf36 C9orf85 UBE2V2 RP11-473P24.2 ORC4 CMB9-22P13.1 ZNF675 AL354828.1 HMGB1 RP11-111M22.2 ZNF93 ZNF714 CYP27C1 C2orf92 TMEM213 ZNF891 SFXN2 CCDC150 RP11-286N22.8 DOCK8-AS1 YWHAQP5 MTND4P30 LRRC36 ZNF738
GEMIN6 IZUMO2 CFAP97D1 UBXN2A KCTD19 NAE1 GLB1L3 HINFP OPRD1 SRP9 ACKR2 MPV17L ZNF674 GALR1 KCNG4 PPP5D1P ANAPC15 CNR2 CCNB3P1 CDKL5 CTD-2521M24.4 MARVELD2 NPFFR2 ZNF347 AC110926.4
ZNF665 ZNF785 ZNF774 LDHAL6CP XKR9 ZNF208 CFAP92 ZKSCAN3 DZANK1 NCMAP EIF3EP2 SUMO1 PROSER3 STRC ZNF829 SUMO2 RNFT2 TMPRSS11BNL MRPS17P1 RP11-266I3.1 MIXL1 ZBTB8A POLN ARHGAP28 ZNF843
DDX25 ASPA F2RL3 PRR19 EFCAB11 PDE4C XRCC2 DYDC1 DRC8 RPS6KA5 CRX DAND5 RP11-480I12.9 TRA2A FOXL2NB TOGARAM2 SPIRE2 MORF4L1 DNAAF10 RP11-804M7.1 SLC35E3 SMIM31 TRIM60P18 GTF2IRD2 SKP1
ZNF70 ZNF826P TRMT10B TMEM266 PCDH11X FSAF1 MAP3K15 MED6 TMEM170A ABC7-42404400C24.1 ZFP42 CHEK2 FBXO48 PCDHA4 CABP4 C1orf167 ZNF283 CTC-281F24.3 PTGR2 ZNG1F RP11-570L14.1 INO80C CYP3A43 DCAF13 GVQW1
SPC25 SLC26A8 LRRC57 ZNF527 ZNF791 MPLKIP TRMT10C ELOCP33 BMPR1A HELB KLHL33 ODF2L ATP6V0A2 SLC9A4 SLC36A2 CRPPA SPRYD4 AP003068.18 AL353898.1 C2orf81 RAD51D SNRPD1 TCEANC2 ZNF788P EEF1GP1
RP11-2I17.1 SLC27A5 CATSPERG TSLIG1 MGAT4C PTCHD1 WNK3 THUMPD1 CEACAM22P OR7E94P EXOSC8 KB-1980E6.2 SPATA6L RP11-507M3.1 ZFP14 TSLIG3C RPL21P135 SERF1A HERC2P8 SKA1 DPY30 SAG MYCBPAP ZNF397 RP11-255H23.2
RP11-208P4.1 SMIM7 HERC2P5 LSM12 TMC7 TMEM105 HNRNPA1L3 RP11-9J18.1 ZNF716 OPHN1 CCNB2P1 DNMT3A ZDHHC15 ZNF382 BNIP3P37 SSBP2 RP11-515E23.1 ZNF730 GOLGA8R ZNF121 C5AR2 BCAS4 IFT22 CXADR GINS4
RGPD5 PDZD7 TMEM116 SRP19 PCDHB1 NUGGC GTF2IP11 ZNF320 CCDC90B DHODH LINC03042 ZNF677 GSTT4 MAGEA10 MMS22L RP11-217O12.1 PRSS27 ACOXL DRAXIN CRYBB2P1 RP11-586D19.1 HAUS1 LYRM4 MTF2 DNAL1
ZNF813 MRPS18C FKBP3 COMMD1 ZNF566 PSPN DLEU1 FUT1 NMNAT1 RP11-1016B18.1 STPG1 ACBD7 RP11-153I24.5 MSANTD1 FBXO27 KIR3DX1 RP11-648O15.1 GABPB2 CEP76 ATP1A4 DDX50P1 RO60 WNT9B SPACA6 RPL15

Transcription factor: ZNF681 (zinc finger protein 681)
